DNA catabolic process
Canis lupus familiaris, Gene Ontology annotations

The cellular DNA metabolic process resulting in the breakdown of DNA, deoxyribonucleic acid, one of the two main types of nucleic acid, consisting of a long unbranched macromolecule formed from one or two strands of linked deoxyribonucleotides, the 3'-phosphate group of each constituent deoxyribonucleotide being joined in 3',5'-phosphodiester linkage to the 5'-hydroxyl group of the deoxyribose moiety of the next one.

Identifier: GO:0006308
Synonyms: DNA breakdown; DNA catabolism; DNA degradation
Parent terms: is a DNA metabolic process; is a nucleic acid catabolic process
Child terms with annotated genes: apoptotic DNA fragmentation (10); mitochondrial DNA catabolic process (1)
Aspect: biological process
Evidence codes: IBA biological aspect of ancestor; IEA electronic annotation; ISS sequence or structural similarity

Genes annotated directly (7):
- DNASE1 (deoxyribonuclease 1): involved in, IEA; ISS PMID:29191910
- NME1 (non-metastatic cells 1, protein (NM23A) expressed in): involved in, ISS
- DNASE1L2 (deoxyribonuclease 1 like 2): involved in, IEA; IBA
- TREX1 (three prime repair exonuclease 1): involved in, IBA; IEA
- ISG20 (interferon stimulated exonuclease gene 20): involved in, IBA; IEA
- REXO4 (REX4 homolog, 3'-5' exonuclease): involved in, IBA; IEA
- DNASE1L1 (deoxyribonuclease 1 like 1): involved in, IEA; IBA

Genes annotated directly: involved in, IEA (5):
- DNASE2 (deoxyribonuclease 2, lysosomal)
- MUS81 (MUS81 structure-specific endonuclease subunit)
- NME7 (NME/NM23 family member 7)
- DNASE1L3 (deoxyribonuclease 1L3)
- NME5 (NME/NM23 family member 5)

Further genes annotated to more specific terms (7):
- EXOG (exo/endonuclease G)
- DFFB (DNA fragmentation factor subunit beta)
- VPS54 (VPS54 subunit of GARP complex)
- DICER1 (dicer 1, ribonuclease III)
- DFFA (DNA fragmentation factor subunit alpha)
- ENDOG (endonuclease G)
- DNASE2B (deoxyribonuclease 2 beta)
